AAAGUGC
Rattus norvegicus, miEAA, miRBase Seed family mature

microRNAs (5):
- rno-miR-106b-5p
- rno-miR-17-5p
- rno-miR-20a-5p
- rno-miR-20b-5p
- rno-miR-93-5p
